NKX32
Homo sapiens, ChEA3, GTEx co-expression library

Content: the 300 genes whose expression follows the factor's most closely across GTEx samples

Co-expressed genes (299):
MAB21L2, HOXB-AS3, HAND2-AS1, SMIM28, HAND2, HAND1, PLA2G2C, FOXP2, NKX2-3, TACR2, SAXO6, NTSR1, GLP2R, GJC1, FENDRR, FOXF1, ATP2B4, ROR2, LINC01475, BAG2, LIMS2, NT5DC3, HOXB3, ACTG2, SMTN,
PLEKHO1, MYL6, ZACN, CNN1, TBC1D1, TSPAN11, BMP3, KLHL23, SEMA3A, SERTAD4-AS1, MYLK, DPT, LINC01798, SPOP, GUCY1A1, KIZ, TIPE1, CHRM2, PGM5, PNCK, LRRC3-DT, MRGPRF, CACNA1H, MID1, SYNM,
PTGFRN, HOXB4, SSC5D, LINC01797, ANKFY1, PDLIM7, PGM5-AS1, LINC02135, PTBP2, EML1, CACNA1C, ILK, VIP, TSPAN2, GALR2, TGFB1I1, KCNQ4, LBR, SLC5A7, SUPT20HL1, ARHGEF25, BTC, TEAD3, NME4, FZD7,
RNF150, ABL1, CDK8, HMCN2, JCAD, CCDC9B, EMILIN1, HOXB2, ADAM33, STON1, DES, NRP2, RAB23, CSRP1, STON1-GTF2A1L, SYDE2, MEIS1, KCNMA1, NPY4R, FBXL22, SRF, RRP8, PRICKLE2, KCNMB1, SEMA3C,
RAP1A, SAE1, TES, SVIL, PPP1R12C, CAB39L, LINC01581, PHOX2B, DCP1B, USP3-AS1, CCDC69, PRPH, PBX3, PPP1R12B, EPHA7, KANK2, PDZRN3, ATF4, PDZRN4, NXN, MYOCD, MYH11, DHX35, ZEB1, BMPR1A,
OLFML2A, LINC01799, LINC01082, PARVA, INAFM2, ZNF219, SLMAP, USP12, HOXD13, CCL11, HDAC4, METTL24, CNGA3, FOXF2, GREM2, TNRC18, TRMT61A, MYL9, MRGPRF-AS1, GTF2A1L, COL24A1, PTGS1, RASSF3, DCHS1, ITGA1,
CALD1, MEIS2, COL6A1, PDE9A, CD27-AS1, UBE2Q2, LRCH2, MLXIP, KCNH2, GLI3, PRUNE2, SCMH1, PPP1R12A, TOX, DIP2C, ARHGEF26, HEPH, PRIMA1, FOXP1, GFRA1, WWTR1, MAF1, GOLPH3, TAB2, FXYD6,
CORO1C, PIEZO1, PDE3B, PALLD, ANTXR2, BOC, PLXNB3, THAP8, OPTC, CAMK2G, ACTN1, KITLG, SUPT20HL2, REEP1, AFAP1, PBX1, TTC23, LRIG1, ENOX1, UBXN10, ANKS1A, LAMA5, ZC4H2, DDR2, RGS10,
EHBP1L1, TTC28-AS1, CC2D2A, MBD5, LINC02268, ZNF775, PDLIM4, GDNF, BCHE, VCL, LZTS2, DENND2B, MSRB3, PACERR, RBPMS, INPPL1, C1QTNF3, HOXA11-AS, FAM138B, SORBS1, TMTC2, HOXD11, TNFSF12, TSHZ3, CBY1,
CHRM3, JMY, HLX, TMEM35A, TSHZ1, SETD1B, FNBP1, LRRC3, WNT9A, F2RL2, HOXA13, HOXA2, TPCN2, GEM, DIP2C-AS1, SPEG, IGHMBP2, FERMT2, DIXDC1, PLA2G4A, ATL2, MAMDC2, TOR1AIP1, TLX2, DPYSL3,
MORN5, EFCC1, SYT10, MRGPRD, TMEM252, TPM1, TMEM200B, RANBP3, TEAD2, PDE5A, DVL3, LMOD1, PTCHD1, LINC01778, KLHL42, LINC00682, SYNPO2, SH3BGRL, ANGPTL1, PTMS, MANBAL, MED22, RNF216, DCHS2, KCNN3,
FNDC1, HOXB5, RNF216-IT1, STARD13, TSPAN18, EBF4, JPH2, VEZF1, MOB2, DMPK, COMMD6, ADAMTSL3, COL6A2, CUEDC1, ARRDC4, PRSS23, QRFP, MUS81, SAP30L, DISP1, SLC29A1, RBPMS2, C3orf70, LIPI
